Organism: Homo sapiens
Source: CellMarker 2.0
Tissue: Kidney
Condition: Clear cell Renal cell Carcinoma

Marker genes (2):
- Granzyme(GZM)-B: review (PMID 32265933)
- IFN-γ: review (PMID 32265933)

Cell type: Cytotoxic T cell, Kidney, Clear cell Renal cell Carcinoma
Cell Ontology: CL:0000910
Papers: Single-Cell Approaches to Profile the Response to Immune Checkpoint Inhibitors. Frontiers in immunology 2020 (PMID 32265933)
